# Pyrimidine Metabolism

Organism: Homo sapiens
Source: PANTHER Pathway, Enrichment Map gene sets

Genes (10):
- ABAT (4-aminobutyrate aminotransferase)
- ALDH6A1 (aldehyde dehydrogenase 6 family member A1)
- CDA (cytidine deaminase)
- DPYD (dihydropyrimidine dehydrogenase)
- DPYS (dihydropyrimidinase)
- DPYSL2 (dihydropyrimidinase like 2)
- DPYSL3 (dihydropyrimidinase like 3)
- DPYSL5 (dihydropyrimidinase like 5)
- NT5E (5'-nucleotidase ecto)
- UPB1 (beta-ureidopropionase 1)

Identifier: P02771
